SLC6A6
Homo sapiens, miEAA, miRTarBase mature

microRNAs (28):
- hsa-miR-603
- hsa-miR-335-5p
- hsa-miR-23a-3p
- hsa-miR-4538
- hsa-miR-134-5p
- hsa-miR-943
- hsa-miR-548as-3p
- hsa-miR-423-5p
- hsa-miR-186-5p
- hsa-miR-3941
- hsa-miR-27b-5p
- hsa-miR-3671
- hsa-miR-362-3p
- hsa-miR-6079
- hsa-miR-329-3p
- hsa-miR-7853-5p
- hsa-miR-96-5p
- hsa-miR-5197-5p
- hsa-miR-6857-3p
- hsa-miR-375-3p
- hsa-miR-8485
- hsa-miR-607
- hsa-miR-4499
- hsa-miR-151a-3p
- hsa-miR-4453
- hsa-miR-105-5p
- hsa-miR-3118
- hsa-miR-4789-3p
